# postsynaptic membrane assembly

Organism: Drosophila melanogaster
Source: Gene Ontology annotations
Aspect: biological process
Evidence codes: IBA biological aspect of ancestor

The aggregation, arrangement and bonding together of a set of components to form a postsynaptic membrane, a specialized area of membrane facing the presynaptic membrane on the tip of the nerve ending and separated from it by a minute cleft (the synaptic cleft).

Genes annotated directly: involved in, IBA (4):
Nlg3, Nlg1, Nlg4, Nlg2

Further genes annotated to more specific terms (1):
- Nrx-1 (Neurexin 1)

Identifier: GO:0097104
Synonyms: post-synaptic membrane assembly
Parent terms: is a postsynaptic membrane organization; is a membrane assembly; part of postsynapse assembly
Child terms with annotated genes: neuroligin clustering involved in postsynaptic membrane assembly (1)
